regulation of transcription elongation from RNA polymerase II promoter (GO:0034243)
Drosophila melanogaster, FlyEnrichr library GO Biological Process 2018

Set type: genes annotated to a Gene Ontology biological process

Genes (23):
Cf2, Su(Tpl), Spt6, Nelf-E, Hand, NELF-B, hyx, EloC, Atu, trx, EloA, CG6220, TH1, Nelf-A, fs(1)h, Sbf, Cdk12, RecQ5, Mef2, Cdk9, TfIIFbeta, CG10887, dre4
